# ZNF621 (zinc finger protein 621)

Organism: Homo sapiens
Source: TransmiR v3, ChIP-seq

Level 1: binding at a predicted promoter (6):
- hsa-mir-10401
- hsa-mir-12136
- hsa-mir-3648-1
- hsa-mir-6724-1
- hsa-mir-6724-3
- hsa-mir-8089

Level 2: binding at a promoter supported by high-throughput data (1):
- hsa-mir-6866
